Organism: Candida parapsilosis CDC317
Source: Gene Ontology annotations
Aspect: molecular function
Evidence codes: IEA electronic annotation

Genes annotated directly (2):
- URE2 (Ure2p): enables, IEA
- GTT13 (Gtt13p): enables, IEA

GO term: glutathione transferase activity
Catalysis of the reaction: RX + glutathione = an S-substituted glutathione + a halide anion + H+.
Identifier: GO:0004364
Synonyms: glutathione conjugation reaction
Parent terms: is a transferase activity, transferring alkyl or aryl (other than methyl) groups
